nhr-145 (NR LBD domain-containing protein) (part 1 of 4)
Caenorhabditis elegans, TF2DNA, genes with a predicted binding site upstream

Predicted targets (11252):
drd-5, nhr-290, gck-2, scrm-8, nhr-66, C51E3.9, ZK816.1, F33E2.7, arx-5, Y43D4A.4, D1044.7, cest-35.1, unc-103, R08D7.7, Y7A5A.13, exc-15, kin-19, elpc-1, F42F12.14, sqv-1, ttll-4, srw-140, odd-2, msrp-4, F31F7.1,
ncs-4, cest-34, ilcr-1, T28C6.7, F10E9.11, aakg-4, ZK697.14, cyp-31A5, nhr-20, try-8, ZK262.2, F47E1.17, C09G9.5, B0403.3, T15B7.8, C50D2.6, T10D4.6, ndub-6, Y71H2B.4, afmd-2, sma-1, K03A11.1, M199.9, srd-41, mdss-1,
exo-3, srh-8, ttr-22, F28H6.7, wsp-1, aexr-2, W03D2.11, W01H2.2, str-96, Y105E8A.32, F26A1.9, F11A5.16, fkh-6, R07E5.5, fbxc-5, ZC239.3, eif-3.F, madf-6, R05G6.9, srh-220, E04F6.9, srh-15, rpl-23A.1, srsy-2, srlf-11,
tyra-2, best-18, F37A4.1, otpl-8, mec-10, luc-7L3, str-103, spp-13, K07C11.8, F47G9.6, znf-782, C41D11.9, sdz-31, F36A2.7, F52E10.4, W06A7.2, tsp-2, nas-16, pqn-29, srh-17, tsct-1, C08E8.4, che-11, K09E9.3, Y39G8B.2,
plc-4, R166.2, samp-1, C47E12.2, haps-1, slc-36.5, C11D2.3, T01B4.3, txdc-9, D1025.11, srg-33, R53.5, F23B2.7, vps-45, pyk-1, F41E6.15, F21C10.6, ccch-2, clpr-2, rpn-8, chca-1, srw-35, haf-6, xdh-1, sri-47,
srb-13, ints-2, F10G8.9, rnp-3, srd-44, M02F4.1, F49D11.10, nhr-15, Y11D7A.5, sru-35, gcy-13, T11F9.7, sur-6, F02C12.1, srbc-41, T21E8.7, pam-1, mtcl-1, cutl-29, str-207, rsp-6, C54D10.13, E01G6.1, str-139, C15C8.5,
nep-1, F26F2.8, clec-164, zzz-1, C08G9.2, fbxb-102, C09E9.1, gras-1, twk-33, dhs-2, Y19D10A.11, snx-3, lit-1, C31E10.4, B0207.1, immp-1, srbc-65, srxa-2, cct-1, Y37E11B.5, zhp-1, B0361.4, rps-26, C25E10.13, Y116A8C.19,
Y59E9AR.9, ceeh-1, nlp-41, glb-7, srh-179, srg-50, cpna-4, unc-73, ssq-3, smrn-1, Y39H10B.3, mec-8, nlp-15, F43C11.1, B0034.2, kin-31, F16B4.4, best-26, F16H6.4, fbxb-117, klo-1, Y60A9.1, aex-1, srbc-63, srsx-24,
eya-1, fip-5, C24H12.11, T28C6.3, hlh-15, mrps-5, ZC477.10, ctsa-4.2, cra-1, T26C12.2, abt-2, hpo-28, srsx-34, npr-8, math-16, srlf-32, Y41D4B.1, C17G1.5, AH6.17, F42A9.11, F13D11.4, srh-129, apc-11, nhr-131, K04A8.2,
mrps-31, mboa-6, str-221, K09C6.10, nhr-190, fat-5, math-17, npr-21, tbx-34, T22B7.4, Y57G7A.6, F35H8.1, ras-1, M162.5, fbxa-118, Y22D7AL.6, nspe-4, T25B6.4, fkb-8, str-28, acs-5, ZC581.3, Y69H2.15, str-181, C49H3.16,
ifet-1, fah-1, C03B1.9, sri-43, sek-3, srz-24, spe-6, T20D4.19, srb-12, clec-146, lact-7, erp-44.3, mpz-4, Y66D12A.7, T10G3.8, K08D8.4, drap-1, Y54F10BM.13, pqn-84, F26A1.6, mes-1, B0334.10, snu-13, mpz-6, moag-4,
R07B1.9, Y111B2A.9, srj-6, C49A9.10, K06A4.10, pqn-63, fdgt-2, Y102A11A.9, tag-342, prdm-14, clec-245, sms-2, klo-2, F11A10.6, T28C12.1, F40H6.5, C03G6.17, fipr-29, col-158, K01D12.10, srw-127, D1086.8, dars-1, Y82E9BR.5, F47B7.5,
hgap-2, egl-36, F02H6.3, rhgf-1, Y71H2AL.2, lgc-55, cut-1, F42E11.3, let-630, lir-2, mbug-1, nspg-8, rilp-1, tag-280, srbc-43, msp-55, ubc-21, C11H1.5, calf-1, rpb-10, C35A5.10, hrpa-2, set-22, srx-22, fbxb-15,
fkh-5, F41G4.8, F01G12.18, F53A3.1, srsx-15, ent-7, C35C5.9, dao-5, acp-3, Y70C5A.4, best-14, T12B5.15, lpr-2, Y71G12B.27, sel-7, C39F7.1, C47E12.9, F42C5.4, grl-28, best-24, Y48A6C.8, mms-19, Y47D3A.21, spig-16, F32A7.8,
sap-49, srz-12, nssp-58, F56C4.2, spot-1, trd-1, rga-4, ZK1055.5, T07E3.2, T08D10.3, ctsa-3.1, C28D4.7, ift-139, srd-51, ttr-36, Y82E9BL.1, exc-13, mod-5, mppe-1, cyp-13A5, fbxa-22, C33D9.3, clec-71, srd-15, C50D2.2,
H01G02.1, ccg-1, R05A10.3, glrx-22, pqn-89, ubc-17, B0379.6, F45E1.4, C53D6.11, dyrb-1, T16G1.4, B0019.2, sdz-14, K01A12.4, vem-1, F42F12.11, pbs-3, ZC449.5, R151.1, tsn-1, K05C4.9, kpc-1, madf-2, str-41, dhod-1,
clec-180, sbds-1, crh-2, W09G12.9, Y38A10A.2, rpn-13, nssp-87, cox-17, K01A2.10, che-1, tsp-20, spe-9, Y116A8C.44, snt-2, spp-4, F58F9.8, gly-1, tbc-8, lge-1, Y45G12B.2, C26D10.4, F38A5.6, ubc-9, endu-2, pals-23,
tsp-8, npp-5, idhg-2, T05F1.15, rpl-7, epg-2, nssp-56, hrg-11.2, rig-4, sdz-27, glb-17, F33D11.10, attf-6, K02E11.6, R10H10.4, fkb-5, tbx-8, H39E20.1, cutl-6, K09C6.1, B0001.2, pqn-2, lmd-2, ZK512.10, nonu-1,
ugt-2, acd-3, F30F8.1, ZC581.2, nhr-176, nhr-213, ptr-16, F36G9.7, W02H5.8, F54F12.1, mcm-3AP, ZK262.20, F25E5.5, ogdh-1, sec-6, str-86, Y69A2AR.27, plag-15, slfl-4, C36B7.6, baf-1, cpi-1, crml-1, abcf-1, ptrn-1,
rbm-42, srbc-22, M02B7.2, Y11D7A.8, kat-1, ech-4, col-156, Y52B11A.3, H37A05.4, mlt-11, fbxa-221, T04F8.3, F26B1.8, B0244.7, uvs-1, nkb-2, C49C3.7, cin-4, ctg-1, clec-144, F21F3.6, Y73B6A.2, pqn-72, Y41C4A.22, C28D4.10,
T25B9.6, ash-2, adbp-1, otub-3, W02B3.7, inpp-4B, K04B12.2, mans-1, nep-26, ZK643.5, T10E9.1, str-8, F52A8.3, lgc-57, C35D6.3, R102.4, tag-297, irld-61, Y75D11A.2, clec-209, VW02B12L.2, srg-20, klf-2, srbc-75, dhhc-8,
nhr-52, tsp-5, aex-4, pgp-7, wht-6, npp-7, C01A2.9, Y52D5A.1, strt-7, F12F6.1, his-45, F22F7.2, irld-13, srh-212, nssp-29, ham-2, srt-68, gst-1, Y42G9A.3, R02C2.7, C29F7.1, Y1B5A.1, srh-243, lipl-4, R09E10.1,
dhs-3, T19D12.5, twk-16, dct-1, R107.9, T24C4.5, cyb-1, nhr-56, F36H12.14, K02D3.2, sru-21, sas-1, C05D9.9, srbc-70, snpc-4, R10E4.1, F39F10.5, C25A1.16, tbc-9, clec-197, F54F7.8, ZK1128.3, pqn-62, coa-5, F11G11.4,
B0207.10, BE10.4, R05D7.3, C44E4.5, clc-19, pygo-1, B0280.7, F43C11.5, ced-4, str-196, mlc-2, dcar-1, Y37H2A.13, eif-1, ech-7, msa-1, dcs-1, acbp-8, col-62, F44D12.6, C10A4.13, Y71H2AR.2, cdk-9, R09H10.6, srh-125,
Y106G6E.1, ztf-20, C17B7.10, C49A9.4, rplp-2.2, T02G6.4, T07D3.4, C16A3.5, R148.7, glb-14, nlp-51, Y59A8B.21, dsh-1, bath-45, F31F4.11, srt-48, T05A7.6, agt-1, irx-1, unc-78, dhhc-14, F38A1.15, C03B1.3, ceeh-2, C06C3.10,
T26E3.4, ZK829.1, spp-21, T14G10.8, C08G5.3, tmed-3, clec-208, C28C12.1, ocr-1, srh-78, F26D2.16, bah-1, F25D1.5, sol-2, scm-1, gcp-2.1, fig-1, srf-3, srx-137, inso-1, F02C9.2, sfa-1, B0024.15, srw-51, ZK1290.13,
his-56, ZK6.8, Y105E8A.20, F54D5.7, mig-13, mam-2, ttr-34, F56F10.2, pals-2, W07G4.1, Y19D2B.1, ins-7, ugt-21, him-6, sdz-5, pgs-1, F22H10.6, B0554.4, Y6E2A.7, fipr-12, clec-213, srd-40, sta-1, scl-8, nhr-137,
M110.3, C33G8.2, srlf-36, K07C5.3, C04E7.5, trt-1, math-47, dex-1, K09C6.7, F53B3.6, Y43F8C.17, skr-9, rbm-5, hpo-12, T19D12.6, rrf-3, crb-1, F48C1.8, Y66D12A.13, col-105, EEED8.15, idpp-5, del-1, C55C3.4, best-25,
him-4, gadr-5, gtnt-39, sri-19, T07A5.1, cpg-20, VM106R.1, Y80D4G.1, parp-2, hrpa-1, Y69A2AR.12, abf-1, C08E8.6, srb-19, Y45F10D.15, F21F12.1, fip-3, cfz-2, dpsm-1, sul-1, Y54G11A.17, mfsd-8.1, vps-33.1, ads-1, ZK265.7,
phb-2, T28C6.5, oac-44, wah-1, emb-9, acr-25, btb-12, lgc-17, H12D21.2, ptr-25, K03B8.6, spp-22, Y41C4A.9, R03G8.4, flap-1, abch-1, dhs-4, F37A4.4, F40F12.3, ZC455.1, D1025.10, Y82E9BR.19, ndua-8, shn-1, wht-4,
F32H2.10, nhr-81, D2023.1, pkc-3, K08H10.10, chtl-1, F44E5.5, sri-16, oac-31, C08F8.13, F48D6.4, C35C5.8, scp-1, Y37H9A.2, F12A10.1, F10G7.9, shpk-1, F28H6.6, F39G3.3, T02C5.1, srw-32, F31D5.2, ech-3, Y105C5B.5, nccd-1,
madf-9, C09G12.5, B0563.5, lsm-1, ser-5, nhr-236, R160.2, nhr-41, Y39C12A.9, slc-9B.1, aman-1, Y82E9BR.2, irld-27, dvc-1, psa-3, F14F3.5, gck-1, T23G7.3, F42G4.5, nhr-142, wbp-4, Y5H2A.1, C06C6.6, egal-1, C24A3.4,
C44H4.6, tsp-14, cutl-8, srx-3, attf-3, mdt-17, pqn-68, C17A2.4, clec-253, M18.6, F54B3.1, plk-1, zim-3, T04C12.11, spp-17, arg-1, metl-18, C09E8.4, mpst-4, ZK666.12, F16C3.3, frpr-6, F36H12.4, C50E3.7, C01H6.3,
srh-293, srbc-17, Y51A2B.8, C25H3.14, Y39A1A.27, C27F2.4, Y6B3B.1, srw-111, T28C6.11, npr-28, F41B5.1, Y55D5A.2, Y105E8B.11, del-6, K07G5.5, F41C6.7, pud-1.2, B0507.2, rabx-5, lelo-1, pyt-1, Y77E11A.12, acs-19, C05D12.7, C30E1.2,
grd-12, srt-5, hyl-2, rbc-1, Y50F7A.2, lin-52, msp-152, srd-25, tag-272, ssup-72, pxl-1, idh-2, spt-4, acbp-1, F20B6.5, F11C7.7, nlp-52, F22B7.9, unc-89, B0207.7, C16C8.8, F36H9.1, yju-2, spcs-1, pitr-6,
lmd-1, old-1, moc-6, ugt-55, ndk-1, C09G5.13, C43E11.12, F49F1.12, dlg-1, C10A4.6, Y58A7A.5, fbxc-23, mxt-1, cid-1, srx-78, T08B1.1, lmp-2, hog-1, dao-3, E02H1.5, nhr-166, M04C3.1, H29C22.1, lron-5, lact-2,
Y4C6B.2, pes-4, ins-32, lact-5, ccdc-47, rpl-34, srab-7, cyp-33D1, mrp-4, cyp-13A8, fbxc-2, gar-2, dsb-2, stip-1, clec-198, clec-263, C03E10.3, skr-7, rad-54.L2, srlf-2, clec-226, hot-5, fbxa-23, col-95, bcl-11,
sru-29, Y6G8.16, rsr-2, F46G10.4, T24D5.3, C06C3.3, kap-1, srbc-66, fbxa-19, pef-1, B0496.2, ntr-2, T28A8.2, T23F2.2, lurp-1, hpo-9, B0403.5, frpr-7, F59A2.5, B0238.13, Y105C5B.1413, F27D4.7, rip-1, srab-16, B0393.8,
tag-97, dpf-4, vep-1, W01C8.1, eif-2Bepsilon, fbxa-44, fbxb-87, Y50D4A.3, F19G12.4, K08E7.5, F38E11.9, Y87G2A.16, lim-4, T10C6.15, ncx-3, aka-1, F42G2.7, W03C9.2, fbxa-3, wbp-2, gtl-1, idpp-2, Y57G11C.8, ttx-3, skpt-1,
C08B6.11, pqn-48, E02C12.8, inx-6, frpr-11, affl-2, T12D8.9, dnj-27, skpo-1, C41G7.15, F40C5.1, ZK563.2, nssp-65, nspd-6, W04G3.11, alg-3, W03D8.10, gpc-2, C09E7.6, K02E11.5, rsp-1, srbc-25, gpcp-1, Y39B6A.1, srbc-44,
F09D12.2, str-12, best-2, srr-8, F07C6.4, str-57, kmo-1, F10E7.5, ZK287.4, sra-10, R02F2.5, snpc-3.1, M02H5.8, gta-1, elc-1, msp-32, srx-117, srx-86, C45G9.10, ints-4, cdc-48.2, Y40H7A.4, ZC412.3, T06A10.2, catp-5,
R02F11.2, mig-15, sru-42, par-4, Y71G12B.10, K10G6.5, rbmx-2, C25A11.2, clec-32, lst-4, C04E12.4, nhr-248, F36A2.11, srlf-30, Y64G10A.1, F53G12.8, pitr-5, nhr-69, Y116F11A.3, gars-1, Y105C5B.11, R10E4.11, clec-35, R05G6.11, txt-9,
Y73B3A.16, K02C4.2, clh-4, T01G6.1, Y48G10A.2, grl-4, T13A10.2, W08F4.1, F57H12.6, F55B11.2, ZK84.1, clec-56, spp-14, srh-274, E04D5.4, F44E5.2, fkh-10, nepr-1, mdt-19, Y57E12AR.1, moma-1, aak-2, K08E3.2, paml-1, Y52E8A.6,
srw-24, set-21, K08F4.5, C45G9.9, ajm-1, C01G10.17, Y38E10A.2, tag-329, slc-25A51, gcy-12, F55D1.1, srm-5, F44F1.6, F46F5.5, dlc-4, T02H6.8, Y22D7AL.3, B0496.1, R07B7.2, misc-1, rpb-4, C24A11.2, Y70C5A.2, T26H5.9, VC27A7L.1,
suox-1, K11D12.12, ptrg-1, Y43C5B.2, trmt-6, glct-1, nhr-281, exos-4.2, C04A11.1, M01F1.8, nlp-69, ZK381.58, T26H5.4, sax-1, djr-1.1, str-120, C41G6.12, srh-284, str-43, F43G6.7, K09F6.11, famh-136, F58E6.5, hars-1, wee-1.3,
fat-7, mam-5, nhr-254, srd-71, kola-2, F02H6.2, C10C6.7, pad-2, R06C7.2, hsp-16.21, rps-27A, F20E11.17, nas-12, F17A9.4, W09C5.1, C50D2.1, swt-2, T23D5.3, srlf-17, Y38H8A.2, F31B9.2, fipr-2, F39B2.3, F18E9.8, srh-34,
dmsr-14, C25A1.15, C03B1.4, oac-15, gpx-1, set-28, sra-4, ZK822.9, str-33, T07H3.7, tbc-19, pms-2, F41D3.7, Y57G11C.1143, let-767, cri-2, har-1, C13F10.5, F57B9.1, Y67A10A.2, arrd-1, Y47D3A.31, ZK813.2, eri-12, tir-1,
sumv-2, C17B7.9, vps-51, F47B7.6, nmtn-1, snt-4, D1086.3, C50B8.4, fbxa-194, ZK896.1, kel-20, F49E12.8, M01B2.12, ram-2, scrt-1, srh-25, nlp-1, clec-17, srbc-2, T13G4.5, K06H6.1, mgl-3, ver-2, R01H2.1, Y70C5C.1,
F46A8.11, EEED8.14, pph-1, C01B9.1, srh-218, C01C4.2, Y11D7A.7, F02E9.10, Y55F3AM.5, Y73B6BL.12, F56C3.3, eif-2Bdelta, F20G2.2, F54F12.2, 21ur-14437, C36B1.6, oac-55, Y50D4C.2, T10B10.8, dhs-21, C18H7.11, fbxl-3, nssp-84, irld-30, imb-3,
Y71F9AM.8, dbd-3, asp-15, H06H21.8, srx-125, C54F6.18, srj-21, srz-31, algn-12, ZK856.7, T27A8.3, C33H5.1, F14B6.4, gpd-1, ugt-28, clec-187, ZK666.8, twk-24, romo-1, msp-57, Y50D4B.4, K07A12.5, Y19D10A.5, clc-24, srw-91,
F31F4.17, cbp-2, clec-183, T02G6.11, C14A6.13, sli-1, ddr-1, pqn-35, T22B2.3, C35B1.2, ZC434.4, F19B10.3, ceh-41, clec-149, srg-19, frpr-3, C30G12.1, Y45G12C.4, R07E5.7, glo-1, C01G10.7, sri-17, unc-62, dhs-16, sql-1,
T04F3.1, T05C1.2, Y73B3A.3, M110.10, F57F5.3, fkh-9, F09C6.16, Y116A8C.25, srw-2, K10C9.9, F16D3.6, C01B4.8, F31E8.5, mrpl-41, col-113, ugt-20, cTel55X.1, enu-3.1, R03H10.6, srh-61, clc-23, C17B7.8, Y49F6C.8, ttr-38, clc-9,
F40G12.7, dct-5, bop-1, crn-6, sid-5, srg-59, F32E10.8, spat-3, fip-2, ptp-5.1, fbxb-20, ipla-1, T11G6.5, F53A2.3, F18E9.3, dyf-1, ZK1127.12, W04B5.1, ngat-1, hex-3, srsx-40, srx-129, nuaf-7, Y105E8A.21, snx-17,
F49H12.7, sre-4, F53F4.7, Y69A2AR.19, vha-16, E02H9.4, F56C3.10, pes-8, hrg-7, ser-1, Y57G11C.7, cest-3, D1046.2, mep-1, F07A11.5, amx-1, F54F2.9, F53A9.1, F10D11.4, nhr-157, sra-38, fipr-5, Y60A3A.23, C02F5.12, drsh-1,
vha-11, tebp-1, rrsr-1, cal-8, C07B5.2, F52C6.14, fbxa-39, Y105C5B.8, T28A8.8, T05A7.11, srh-229, srz-105, clec-116, C30G4.7, W06D11.3, F44A2.5, scl-17, F23D12.3, trhr-1, F56H11.6, spp-1, ZC247.1, madf-5, srx-120, nspg-3,
C18B2.3, phat-2, sprp-4, smg-2, D1007.4, nhr-287, K10H10.4, nsun-2, sra-18, ceh-40, T23G11.1, C54D10.4, srv-34, irld-25, F33G12.3, snu-23, F45D3.3, F48C5.2, sru-19, rsbp-1, ttr-14, fbxb-84, M04F3.5, cgef-1, acr-16,
E02H9.2, gtf-2H4, pes-1, srw-14, C41G11.1, unc-24, srh-28, prcc-1, T09B9.4, ZC412.9, F36G9.3, camt-1, nhr-12, F54D12.1, R07E5.6, wshc-5, gtnt-47, F23D12.7, K12H6.5, Y94H6A.7, Y53G8AR.9, cec-5, F17C11.12, F53B6.5, gadr-3,
meg-1, uda-1, T03F6.9, C35D10.17, phf-10, fars-2, F34H10.3, fln-2, Y57G11C.46, algn-14, smut-1, dyc-1, T24B8.4, unc-70, F53G12.11, clec-110, T06E6.10, C16A11.5, srbc-1, ncx-4, Y95B8A.2, srh-237, F42A6.2, F48E3.9, F53F1.6,
taf-9, F39F10.2, dyf-7, H01M10.1, C35D10.5, Y105C5A.24, nuo-1, F10D7.5, Y12A6A.1, W07G4.8, ZC168.2, F22B5.10, F14D2.14, C43F9.5, abu-14, nhr-187, cpn-1, srab-24, hum-1, oac-43, C01B7.5, inft-2, C18D11.1, ZK1058.9, ctf-8,
vha-5, srx-31, ilcr-2, irld-11, F54A3.5, snrp-3, F08G12.3, ced-2, glb-9, aat-5, grl-29, mps-1, C49C3.6, R11D1.4, T01C8.2, rhr-2, dnj-13, ehn-3, cct-3, fbxb-50, spd-2, mcp-1, phf-31, ufc-1, clec-212,
C18D4.3, daz-1, B0284.3, B0034.7, sca-1, srj-4, K08B4.5, clec-151, glb-24, Y57A10A.1, hpo-6, F58H1.6, F53E4.2, B0244.6, cdc-14, fbxa-224, F13H8.11, comt-5, C56C10.7, hgap-1, cest-6, srxa-12, ttr-49, tmem-189, B0524.4,
clec-171, efn-4, rabr-1, C25E10.4, ave-1, R08H2.10, lips-14, lipl-7, sms-5, C47A4.5, stn-1, F59A1.12, str-217, T24E12.12, F35E12.10, fbxa-182, srg-10, pole-2, nipi-3, sem-4, Y32G9A.10, ZK353.5, F15E6.5, Y71A12B.23, dec-7,
abl-1, mrps-16, K04H4.5, str-208, F30A10.13, imph-1, C30F2.2, F54D11.3, nhr-74, mxl-3, fbxa-29, add-1, pei-2, srbc-33, F08D12.2, F26G5.1, pals-22, nlp-80, C11H1.7, wdr-83, nhr-280, fbxb-10, F23D12.4, C09F12.2, lrk-1,
R144.10, C35E7.3, C01C4.3, mrpl-11, acs-21, sre-44, str-27, clec-7, C15A11.2, frm-2, srt-26, Y116A8C.20, Y75B7AR.1, ZK1128.7, Y73C8C.10, ehs-1, B0303.16, Y40C5A.4, nhr-129, T20B12.4, srv-32, Y74C10AR.2, C04F12.6, R03H10.1, Y73F8A.23,
wdr-23, F22H10.5, dpy-3, ZK666.14, M01G5.1, lite-1, F56A4.12, K09B11.4, slc-25A42, cnc-4, Y51H4A.21, C30B5.2, him-14, D1007.9, C15B12.3, F14H3.12, ZK550.6, agxt-1, T11F8.2, C33E10.8, gcn-2, bus-18, C33G3.4, K02A2.5, ttx-7,
mtch-1, dsb-1, fbxa-114, aatf-1, T27E7.4, rsp-4, K11H12.11, gcy-4, ule-5, spe-29, arrd-28, hbl-1, ptp-1, klf-3, grd-1, ztf-9, nob-1, F36G9.13, nipa-1, F54D12.10, EGAP5.1, F36A4.3, srt-12, Y41E3.7, spe-39,
T15D6.11, ttr-44, hsp-90, F13D12.3, asp-18, imb-2, C33F10.12, npr-22, C34B4.4, nemp-1, srt-33, C29F9.2, B0416.2, Y45G12C.6, rpl-6, atg-5, dct-18, ZK1025.8, tmc-2, ddx-46, ccep-290, lron-10, usp-4, dylt-1, gpi-1,
srv-4, arl-6, T08G5.1, rps-3, C34C6.3, PDB1.1, F46C5.10, aho-3, lias-1, gspd-1, ugt-15, F56A4.10, ZC239.13, C45G9.8, W05F2.4, lgc-56, cylc-2, C27H6.9, F58G1.9, elt-2, Y71H2AM.25, F40A3.3, srh-63, pri-1, W03D8.5,
Y48G8AL.15, F40A3.1, C08E8.2, srd-9, C27D8.3, clec-102, F25E2.2, F20A1.4, frm-7, kbrl-1, imp-1, Y51A2D.1, B0205.10, nssp-41, F54C1.8, ztf-26, fbxa-57, cnd-1, F25F8.1, srh-282, ZK783.5, ugt-65, ZK930.2, C16C8.22, ZK1248.17,
ZC513.2, bath-43, pct-1, R09H10.3, gcy-8, nyn-2, W04A8.6, mec-5, C55A6.12, cutl-21, C32B5.7, W05H12.1, clec-196, acl-1, dmsr-16, wwp-1, F38B6.3, F32D8.12, Y110A2AL.1, let-711, oct-2, ZK121.2, R102.10, viro-2, metl-5,
K09A9.6, zig-10, mef-2, ugt-37, T19C3.2, ZK402.5, C10C5.4, F16C3.1, T13H5.8, F44D12.19, C34E10.9, Y46E12A.2, ctg-2, Y106G6D.3, srt-31, C30E1.8, F09E10.5, tag-10, sra-37, W02A2.9, srh-215, E03H4.4, F53A2.9, fbxb-77, fbxb-39,
let-92, nmat-1, bath-20, K01A11.3, npp-2, egl-44, nlp-119, suds-3, clc-5, C09G5.7, nhr-37, srx-98, sra-3, C39E6.2, T03E6.8, Y48G1BM.6, nab-1, lmbr-1, R08F11.7, F25H5.2, F18C5.5, frk-1, ptr-3, nimk-1, haly-1,
faah-4, sol-1, srlf-24, F34D10.8, pha-2, F35A5.1, nnt-1, str-66, tsp-21, F56D2.2, sdz-34, F16B12.6, C06G4.6, nssp-49, ham-3, phy-3, C17C3.6, F35B12.10, F54D12.2, sre-20, C05C10.8, R12B2.8, sra-13, let-391, str-246,
txdc-17, pad-1, npp-1, T25B9.12, clec-119, fat-6, btb-9, hrg-6, icd-2, srh-4, spe-21, acl-12, F35E2.2, nmur-2, col-34, ceh-79, C33F10.11, amt-1, Y73F8A.26, npp-20, skp-1, athp-1, F38A1.13, pat-2, srbc-76,
clc-15, nlp-78, nos-3, C06E7.2, K09E2.1, glr-2, F27E5.8, W05F2.8, clec-51, spe-11, srx-18, emr-1, nosr-1, fbxa-18, mex-5, Y66C5A.2, srh-133, rpac-19, twk-2, sre-22, Y77E11A.16, try-5, Y73B6A.1, Y113G7C.1, elf-1,
sosi-1, M02D8.2, srd-46, lelo-2, T23G5.2, maph-1.2, col-182, dhs-7, fem-1, sre-5, Y38H6C.23, atg-9, nphp-1, F59F5.4, F16G10.8, tfg-1, rfgp-2, Y22D7AR.6, W08F4.7, Y43F8B.1, T13F2.6, cutl-12, F54E4.2, col-93, F13H6.5,
gpa-12, ptr-11, acs-24, ZC178.2, Y38H6A.3, F32H5.4, seld-1, mars-1, jmjd-5, C33C12.4, gnrr-6, spe-19, C04F12.12, delm-2, cng-3, ZK669.2, ncs-7, nep-16, nobh-1, spch-2, nabp-1, W02D3.12, dos-3, cyp-35D1, Y59H11AR.3,
ndub-3, ubxn-1, F07C6.2, xxxp-1, C06E4.6, Y45F10C.2, C09D4.3, Y50D4B.6, egl-45, ZK809.5, nstp-10, lips-16, mgrn-1, madd-3, mab-23, F56D2.5, F13B12.3, slmp-1, B0554.7, cmtr-1, npr-6, cyp-13A2, pos-1, oac-56, C16A11.4,
try-16, oac-40, C14C11.7, arl-5, W04A4.6, T05F1.9, pptr-2, C36B1.11, T08G2.2, dnc-5, far-8, alh-12, clec-109, K08C9.9, col-51, zif-1, zipt-1, exos-4.1, smc-3, cest-24, K11D12.6, ugt-36, myo-3, C13F10.6, Y82E9BR.17,
Y38C1AA.1, rars-1, ZC404.7, dnj-18, ceh-17, R02F11.3, T25D3.3, ZC449.4, tbc-12, thoc-5, ref-1, srx-6, T01E8.1, C08B6.10, rgs-9, C50C3.5, R01E6.2, str-45, sfxn-1.4, srw-134, ttr-57, R09F10.1, ubc-16, npp-25, rbm-26,
srlf-33, T28D9.11, nspg-7.1, clec-5, fbxb-22, K06C4.7, B0244.9, F46G10.1, hrde-2, inx-14, ucr-11, F57C9.4, srsx-30, H39E23.2, srh-183, Y55F3C.10, T24D1.2, R01E6.7, C50E3.11, C09H10.5, K11C4.1, dct-11, Y46D2A.2, T13C2.3, F28E10.5,
tmed-4, M03A1.8, twk-39, R11G10.4, ZK899.2, gei-17, glr-3, F08B4.3, dpm-1, Y41E3.6, ntl-3, T22G5.3, K07E8.6, C28H8.3, cpg-7, idha-1, fkh-8, R74.8, aat-6, C14C6.2, C16C8.19, grsp-3, lmd-5, Y9C9A.13, aagr-1,
F48B9.1, his-48, ZK470.4, sek-6, adk-1, F38A1.11, fbxc-51, Y41G9A.6, phka-1, Y71G12B.35, R10E8.2, W03D8.11, C48B6.4, mpk-2, egl-23, nssp-57, hda-1, W04E12.2, unc-93, CD4.11, drr-1, K03B8.8, slo-2, C33D9.10, Y51A2A.12,
nssp-62, K10F12.7, F21H7.3, F41C3.7, mog-4, flp-6, mig-22, C03C10.5, gmeb-1, srsx-17, F55E10.1, pkc-2, Y73F8A.20, skr-14, nssp-13, bcc-1, Y40A1A.1, lin-17, emc-6, F42G8.8, srlf-28, F07H5.7, H12I13.1, srsx-37, phyh-1,
C06C3.12, pgp-9, mrps-7, Y71F9B.6, F29B9.7, sre-14, gstk-1, oma-2, T27E7.1, nfyb-1, semo-1, srx-47, daf-9, C03H5.5, coq-6, C10A4.4, nucb-1, pfd-6, pes-23, F22E5.11, Y17D7C.1, scrm-3, H20J04.9, ZC204.6, Y20C6A.4,
F23B2.10, sucl-1, zip-5, ZK813.1, clec-67, F58D5.2, clec-143, far-6, prp-3, srg-11, C17H12.10, nduv-3, W09H1.1, K02E11.4, clec-27, R06B10.7, bli-1, skpo-3, fbl-1, Y37F4.3, K02E7.10, Y6D1A.1, T08D10.4, tyr-3, C15F1.8,
nep-19, T20D4.10, tax-6, C31B8.2, nlp-5, vps-13D, Y116A8C.27, F46H5.2, lat-2, srj-15, F38B6.6, F54E12.2, div-1, gst-12, R13H7.2, str-245, zipt-11, arrd-27, ric-8, haf-4, pfd-1, Y105C5A.1270, Y73B3A.21, sld-5, num-1,
R04A9.7, cogc-1, nep-17, dhs-5, F26E4.7, K04G7.1, spi-1, R07B1.5, nlf-1, Y66D12A.21, srh-279, magu-1, K10C2.2, F22B3.5, T05F1.13, srj-1, flp-27, M05D6.5, Y37F4.6, T03E6.2, fbxa-206, hic-1, F36H5.12, irld-37, tin-9.1,
K04G11.1, F19F10.1, F47B10.5, Y57E12AL.1, tag-276, elb-1, pho-10, frpr-5, M01G4.1, C08E8.9, chil-15, C56A3.5, nlp-64, sir-2.3, rpb-2, ZC404.1, ZK637.14, C05E4.12, F33E2.4, C06A5.10, Y43F11A.4, fbxb-35, C54F6.6, qdpr-1, xpg-1,
Y66D12A.16, fbxa-72, ins-23, rsd-6, F49E8.7, T16H12.13, Y17G7B.17, fbxa-208, K08C9.10, nhr-203, hxk-1, fbxa-30, cutl-9, F02C9.1, F52H2.1, T07G12.2, tbc-2, sde-2, B0273.1, igeg-1, F35E12.9, F31E3.6, idpp-10, F45H10.2, cnp-3,
C30A5.10, K02G10.5, oct-1, nlp-27, W04C9.2, F54C8.1, npr-37, pals-29, Y53G8B.1, Y105C5B.19, pqn-25, seip-1, unc-3, F20G2.5, fbxa-89, mrpl-22, cil-7, nhr-59, T04G9.6, R09E12.9, B0205.1, spex-1, Y40H7A.3, trxr-2, srh-109,
C26E6.1, F58F9.10, grk-2, oac-42, tag-266, nhx-1, sru-27, F59A7.7, F27C1.11, snpn-1, C51E3.10, cysl-1, C53A5.9, jmjd-4, ceh-75, fbxa-112, gly-21, Y82E9BR.18, W06F12.3, Y40B10B.1, W04H10.6, F32H2.7, ceh-8, K02E2.7, col-55,
Y43D4A.2, nssp-82, F20E11.18, T20D4.9, acs-16, dmd-8, prx-19, npp-18, cyp-33E3, sld-2, tol-1, fbxa-10, H32C10.1, F25G6.9, hot-7, C49A9.6, F13A2.9, F32D8.8, rab-6.1, srab-8, sptf-1, gst-24, Y105E8A.2, ooc-5, nssp-4,
F49F1.9, Y57G11C.38, srw-60, T27C5.10, F16B3.3, B0393.9, nhr-229, F20B6.4, ssp-33, nssp-8, zeel-1, C47D12.4, F36H1.11, nhr-103, sep-1, C17E7.9, ulp-4, aakg-3, gcy-35, Y69H2.9, B0222.10, Y111B2A.21, F53G2.1, mbf-1, acaa-2,
col-143, F10D2.8, F55G11.8, ttr-28, brc-2, srh-208, F35E8.4, K12H6.7, F55G11.10, msh-4, pas-1, ost-1, F20E11.5, fbxb-9, dhcr-24, wdr-60, F26D2.15, T21H3.5, pals-10, srt-30, ttr-27, cyb-2.2, Y43F8A.2, abf-6, F46C5.7,
fbf-2, Y37E11AL.1, nrfl-1, K10H10.9, nhr-178, R09B5.11, R02D5.6, T16G1.9, deb-1, EEED8.2, srx-95, C34F6.11, decr-1.1, mrp-2, grd-14, F36H2.6, C27A7.5, hlh-28, cyp-29A4, ifa-3, asm-1, picc-1, T07C4.3, xpa-1, clec-97,
Y2H9A.6, sur-2, R07A4.2, hex-1, sec-31, K12B6.8, dop-6, mct-2, srb-5, ZK402.1, clec-106, rbm-34, rpl-12, C18D1.2, srxa-15, mir-8199, dmsr-9, Y69A2AR.18, 21ur-15455, C50B6.7, fipr-23, end-3, egrh-1, C06B3.6, T20F7.1,
abu-6, fncm-1, W03D2.6, T04B8.1, Y45F10D.16, F01G10.10, glr-5, clec-166, B0252.5, unc-13, srh-268, srh-240, fhod-1, Y34B4A.2, H35N09.2, T07H3.8, set-1, ZK858.2, Y82E9BR.6, mrpl-36, lfi-1, srh-52, H19J13.2, F48A9.1, mff-1,
ZC487.1, C53B4.3, daao-1, ZK1290.10, C10F3.7, F09C6.3, col-89, K09H11.6, sre-21, tent-5, F10D7.3, C46G7.1, Y18D10A.3, pitr-4, trpp-8, Y49E10.29, Y75B8A.13, str-69, F32D8.5, F11G11.13, nssp-1, spe-5, Y47D9A.1, K08B5.1, Y105E8B.7,
R03G5.6, irld-23, Y45F10C.6, Y102A11A.2, Y51H4A.936, B0228.8, reps-1, ncap-1, T23G5.3, srsx-27, lurp-3, puf-7, F09C12.2, T05C12.9, C18D4.8, T26C11.9, slcf-1, F16F9.4, R07C3.3, nhr-185, ZK896.4, Y105C5A.1272, oig-3, pros-1, atg-18,
txdc-15, F34H10.4, odr-10, dnj-9, txt-19, Y27F2A.10, glb-12, irld-35, zip-3, atg-4.1, C23G10.10, srt-45, H27M09.5, Y106G6H.16, eakr-3, kola-3, C06G3.3, klp-4, nssp-19, unc-68, E02H9.7, Y51H7BR.8, F19D8.2, str-136, Y68A4A.13,
xbx-3, rpl-8, C36C9.4, mup-2, fbxc-24, Y53H1A.7, rft-2, nlp-32, F58B3.4, stdh-1, C18E9.8, kbp-3, gcy-7, hecw-1, F32D1.11, smg-5, B0334.13, nhr-96, cest-1.2, sma-3, fpn-1.3, prkl-1, pax-1, C14C6.7, C40C9.3,
mmad-1, ent-3, F40B5.2, spig-17, F22E5.1, smgl-2, din-1, rfk-1, thoc-3, zmp-4, F55A4.4, odd-1, sdz-11, fhip-1, ger-1, T04A11.4, Y47G6A.7, col-41, stam-1, VZK822L.2, mob-2, Y47H10A.5, srbc-54, lgc-34, F15B9.11,
clec-40, unc-44, C09F5.3, F08F1.9, bmy-1, F09F9.1, srh-214, cup-5, srx-116, T05A7.1, fbxc-19, tcer-1, T03G11.9, trpp-6, R11F4.3, hrpc-1, R06F6.12, aexr-1, Y82E9BL.5, hex-5, T05C12.15, sorb-1, T21B10.3, K01A12.2, rfth-1,
C18H7.5, Y50D4B.2, srw-133, nid-1, Y38E10A.14, fipr-26, Y37A1A.3, atf-4, srw-97, rps-27, wdr-20, rcs-1, egli-1, C53A5.17, wdr-5.3, hil-3, C34B4.5, comt-3, lys-8, his-15, eelo-1, his-22, rsu-1, ifp-1, srbc-62,
str-74, Y57G11A.4, set-18, ythc-2, Y57A10C.9, cpf-2, cas-2, lido-18, R07B7.9, srh-167, nhr-123, cyp-14A3, sym-2, mnm-2, nmy-3, F58F12.2, magi-1, nte-1, dpyd-1, rde-1, K09E9.1, K07E1.1, F44A2.3, col-187, ercc-1,
C29H12.2, F53E10.1, bca-2, Y52B11A.4, F33H2.3, srbc-39, slcr-46.3, slc-46A, H10E21.5, sri-48, F35C5.4, T15B12.1, ufd-2, C30G12.4, srt-62, Y37D8A.8, sek-4, nsf-1, Y116F11B.6, C06A1.3, ehbp-1, szy-4, Y37E11AL.4, tbce-1, F39H12.3,
his-59, C32F10.4, C46C2.5, nhr-207, R193.1, Y39G8C.2, otpl-2, cdc-50.B, ttr-53, Y54E10BL.3, nmur-3, C25B8.8, tbc-6, C18H7.12, F10C2.7, ZK892.6, ncs-2, tag-353, rbg-1, nhr-34, mtm-6, srh-195, M04C3.2, fbxa-95, pqn-15,
K09B11.5, adt-3, swsn-3, cpg-1, ttc-17, cepr-104.3, glt-1, F13C5.5, dct-9, mcm-2, Y34D9A.8, math-50, nhr-43, ufm-1, kbp-2, R06C1.4, srz-48, T19B10.2, ergi-1, chil-12, ZC334.7, gcy-2, F16H6.9, C48B6.9, itr-1,
srr-6, R06B10.1, srbc-55, tomm-40, F15A4.2, Y116F11A.1, srg-2, F44A6.3, cox-5B, F45C12.9, srh-244, lips-7, srxa-1, msp-63, ubq-1, F56H9.8, kin-9, cyp-33C6, B0212.6, F23C8.11, rpc-2, F52C6.3, C44C11.6, spr-2, W03D8.9,
clc-6, fut-6, F56G4.6, Y82E9BL.3, his-37, lgc-8, best-1, rab-37, sqr-1, epc-1, DH11.5, C17B7.12, nceh-1, srt-41, tsp-4, sec-61.G, hum-5, T27A1.3, vha-3, tbx-2, Y110A2AL.6, odr-3, lis-1, lgc-42, nhr-247,
ceh-13, srbc-59, C29F5.8, spig-15, F10G8.1, sbsp-1, K09D9.12, ferl-1, T14A8.2, ZC262.1, lrpc-1, F48E8.2, T05G5.1, H39E23.3, Y58A7A.4, Y69A2AR.16, atf-7, C26C6.10, slc-25A29, cks-1, F47B3.4, gtnt-28, chc-1, ceh-62, T10H10.2,
srt-15, tbca-1, slc-9B.2, sdz-38, F48E3.6, K04H8.2, ZC190.5, clec-55, K08H2.2, C31E10.1, Y60A3A.24, rbm-25, clc-27, rig-5, mnk-1, C52D10.3, prdx-3, aakg-5, C09F5.1, ilys-5, ttr-16, Y43B11AL.1, C04C3.14, col-125, Y39A3A.4
